# negative regulation of Ras protein signal transduction (GO:0046580)

Organism: Caenorhabditis elegans
Source: WormEnrichr library GO Biological Process AutoRIF Predicted zscore
Set type: genes predicted for the term from their co-expression with genes already linked to it

Genes (200):
let-711 C17H11.2 rin-1 spe-39 M02E1.1 gex-3 unc-57 tex-2 T28B11.1 M03C11.3 unc-34 daf-19 F31F6.2 K09F5.6 tol-1 F31F6.1 phkb-1 fnip-2 rbc-2 cpg-1 gls-1 ints-2 dip-2 vps-35 npp-7
ehs-1 lin-41 T10D4.6 F07C6.4 wdr-20 num-1 lin-59 fcho-1 mel-11 sur-2 cnk-1 tmem-39 bltp-2 B0511.12 mrck-1 lin-23 F55D12.5 par-3 C50F2.2 maco-1 ing-3 ncl-1 sqv-5 sax-7 pifk-1A
hrpu-1 frl-1 pis-1 phac-1 ulp-4 pkc-1 F31F6.3 plx-1 nhl-2 attf-3 cdk-12 rom-4 ZK688.5 Y50D4C.5 pms-2 pac-1 dgk-4 F23H11.2 chs-1 Y54F10AR.1 cbp-1 pqn-59 ikke-1 afd-1 nfx-1
pxf-1 rskn-1 unc-26 ced-5 nos-3 C32D5.10 R04E5.8 csk-1 rog-1 daf-2 mbk-2 T11G6.5 Y92H12BR.7 lat-1 tmem-131 C01F1.6 unc-16 apc-17 M04F3.5 gld-4 grk-1 F13B12.6 D1044.6 Y75B8A.13 pqn-41
spgt-1 dpy-21 dhhc-8 cbd-1 F54A3.6 ssl-1 tftc-1 mtm-10 egl-27 mrp-4 csnk-1 scc-3 apb-1 ppm-1.D car-1 sumv-2 dock-11 smp-1 daf-1 M01B12.4 fzr-1 snrp-200 itsn-1 F19B10.5 pup-2
pdzd-8 clr-1 mask-1 gld-2 spk-1 daf-16 C06A1.4 mex-5 egrh-3 sel-8 dog-1 T05H10.1 F57A8.1 sel-5 C06A5.3 sos-1 larp-1 lip-1 acs-13 pigw-1 unc-40 efl-2 ark-1 bet-1 pqn-20
ttc-17 wnk-1 zfp-1 F53C11.5 lin-45 mig-22 let-526 sam-10 K10C3.4 Y50D7A.8 hsf-1 pqn-80 daf-15 lin-36 nos-1 lst-6 npp-9 smg-2 clk-2 F20G4.2 hmr-1 Y43F8C.6 unc-71 attf-6 dsh-1
nhr-66 rhgf-3 F41H10.3 C25A11.10 ptc-1 tsct-2 rict-1 W09G3.6 sumv-1 mig-38 Y92H12BM.1 kin-4 scpr-1 T23B12.6 dcap-2 max-2 set-16 pqn-87 vab-1 xpc-1 sup-17 cyld-1 ric-7 bris-1 ddl-2
